InterPro Predicted Protein Domain Annotations
Organism: Homo sapiens
Source: Harmonizome
Protein domains predicted for gene products based on sequence similarity to known domain signatures

NCR3LG1 (Retroviral matrix protein)
MRE11 (Mre11, DNA-binding)
DIPK2A, DIPK2B (Uncharacterised protein family UPF0672)
MPHOSPH10 (U3 small nucleolar ribonucleoprotein complex, subunit Mpp10)
ERRFI1, TNK2 (Cdc42 binding domain like)
GHR (Growth hormone-binding protein)
MYF5, MYF6, MYOD1, MYOG (Myogenic basic muscle-specific protein)
KIF20A (Kinesin-like protein KIF20A)
WDR4 (tRNA (guanine-N(7)-)-methyltransferase non-catalytic subunit, Trm82)
GEM, REM1, REM2, RRAD (Small GTPase superfamily, GEM/REM/Rad)
SERINC5 (Serine incorporator 5)
AAGAB (Alpha/gamma-adaptin-binding protein p34)
MYB, MYBL1 (Transcription regulator Wos2-domain)
MRPL13, RPL13A (Ribosomal protein L13)
POLRMT (DNA-directed RNA polymerase N-terminal domain)
GABBR1 (GPCR, family 3, gamma-aminobutyric acid receptor, type B1)
BAIAP2 (I-BAR domain containing protein IRSp53)
IL12A (Interleukin-12 alpha)
ADGRE1, ADGRE3 (GPCR, family 2, EMR1 hormone receptor)
ATG4A, ATG4B, ATG4C, ATG4D (Peptidase C54)
MARS1 (Methionine-tRNA ligase, type 1)
FAAP24 (Fanconi anemia-associated protein of 24kDa)
NADSYN1 (NAD(+) synthetase)
ABCC1 (Multidrug resistance-associated protein 1)
RALA, RALB (Ras-related protein Ral)
FSHR (Follicle stimulating hormone receptor)
MLH3, PMS2 (MutL, C-terminal, dimerisation)
NME5 (Nucleoside-diphosphate kinase-like NDK-H5)
MANBAL (Uncharacterised protein family UPF0239)
ADGRL1, ADGRL2, ADGRL3 (GPCR, family 2, latrophilin, C-terminal)
